Organism: Macaca mulatta
Source: Gene Ontology annotations
Aspect: molecular function
Evidence codes: IBA biological aspect of ancestor; IEA electronic annotation

Genes annotated directly (2):
- WARS1 (tryptophanyl-tRNA synthetase 1): enables, IEA; IBA
- WARS2 (tryptophanyl tRNA synthetase 2, mitochondrial): enables, IEA; IBA

GO term: tryptophan-tRNA ligase activity
Catalysis of the reaction: ATP + L-tryptophan + tRNA(Trp) = AMP + diphosphate + L-tryptophanyl-tRNA(Trp).
Identifier: GO:0004830
Synonyms: tryptophanyl-tRNA synthetase activity
Parent terms: is a aminoacyl-tRNA ligase activity
